# A1YK24

Organism: Drosophila melanogaster
Source: GTRD 18.06
Method: at least one ChIP-seq meta-cluster of the factor in the promoter, -1000 to +100 bp from the transcription start site

Bound genes (1169):
140up, Acat2, ACXD, Ada, Adar, Adat1, Adck5, adp, Aef1, Afti, Agpat2, Akap200, Akt, AlaRS-m, alc, Alg1, ALiX, alpha-Catr, alpha-Man-Ia, alpha-Man-Ib, alpha4GT1, Als2, AMPdeam, Amph, Ankrd49,
aop, ap, app, Aptx, AQP, Arc42, Arf6, Arfrp1, Arl2, Arl5, Arp1, Arp8, Arpc2, Arpc5, arr, ash1, ash2, asrij, asRNA:CR43470, asRNA:CR44115, asRNA:CR44291, asRNA:CR44416, asRNA:CR44850, asRNA:CR44982, asRNA:CR45257,
asRNA:CR45305, asRNA:CR46029, Asx, Atat, Atg16, Atg2, Atg8a, Atg9, atl, ATP8A, Atpalpha, ATPsynC, ATPsyngamma, Atxn7, aus, ave, bab2, barr, baz, Bcat, bchs, beat-Ia, beta-Spec, betaggt-I, bigmax,
bin3, bma, bmm, bon, bonsai, BORCS6, BORCS7, Brca2, Bro, brv3, Bsg, bsk, BTBD9, BtbVII, cad, Cap-D2, Caper, car, Cbl, Ccm3, CCT8, Cdc27, Cdc5, Cdk9, Cen,
cert, CG10151, CG1024, CG10405, CG10435, CG10516, CG10576, CG10581, CG10602, CG10628, CG10646, CG10904, CG10979, CG11035, CG1105, CG11052, CG11110, CG11164, CG11170, CG11247, CG11248, CG11367, CG1142, CG11456, CG11504,
CG11537, CG11563, CG1161, CG11658, CG11722, CG11788, CG11839, CG11882, CG11999, CG12010, CG12016, CG12025, CG12054, CG12065, CG12093, CG12096, CG12107, CG12129, CG12155, CG12259, CG12321, CG1233, CG12783, CG12920, CG13032,
CG13054, CG13339, CG13380, CG13430, CG13560, CG13599, CG13603, CG13631, CG13667, CG13760, CG13917, CG13919, CG13970, CG13982, CG13994, CG14005, CG14183, CG14252, CG14312, CG14324, CG14326, CG14352, CG14480, CG14545, CG14829,
CG14834, CG14882, CG15111, CG15118, CG15141, CG1523, CG15404, CG15412, CG15528, CG15530, CG15533, CG15535, CG15812, CG1671, CG16721, CG16812, CG16868, CG16896, CG16935, CG17118, CG17186, CG17327, CG17328, CG17385, CG17544,
CG17625, CG17721, CG17768, CG17816, CG17834, CG17855, CG17996, CG18213, CG18259, CG18659, CG18787, CG18809, CG1943, CG1998, CG2218, CG2540, CG2614, CG2909, CG2993, CG30001, CG30091, CG30156, CG30161, CG30344, CG30373,
CG30414, CG30503, CG3085, CG3104, CG31064, CG31100, CG31467, CG31493, CG31635, CG31638, CG31922, CG32022, CG32066, CG32147, CG32161, CG32176, CG32221, CG32264, CG32301, CG32428, CG32537, CG32625, CG32832, CG33111, CG33144,
CG33331, CG33332, CG33453, CG33493, CG33635, CG33672, CG33679, CG34012, CG34126, CG34163, CG34199, CG34242, CG34250, CG34288, CG34355, CG34376, CG3500, CG3505, CG3548, CG3618, CG3634, CG3732, CG3803, CG3909, CG3918,
CG4022, CG4098, CG4174, CG4210, CG42232, CG42238, CG42239, CG42340, CG42379, CG4238, CG42380, CG42381, CG42671, CG42676, CG43102, CG43163, CG43293, CG43342, CG4390, CG44088, CG44194, CG44286, CG4496, CG45049, CG45088,
CG45099, CG4565, CG4572, CG4598, CG46280, CG46281, CG46303, CG46311, CG46321, CG4949, CG4953, CG5026, CG5080, CG5087, CG5245, CG5276, CG5282, CG5339, CG5390, CG5455, CG5478, CG5715, CG5721, CG5861, CG5877,
CG5880, CG5953, CG6013, CG6015, CG6083, CG6144, CG6163, CG6191, CG6204, CG6409, CG6426, CG6454, CG6621, CG6664, CG6805, CG7044, CG7099, CG7120, CG7227, CG7376, CG7430, CG7518, CG7536, CG7747, CG7791,
CG7849, CG7974, CG7997, CG8032, CG8036, CG8079, CG8097, CG8152, CG8187, CG8202, CG8230, CG8249, CG8272, CG8289, CG8323, CG8399, CG8420, CG8478, CG8516, CG8635, CG8765, CG8788, CG8833, CG8839, CG8929,
CG8993, CG9008, CG9062, CG9147, CG9171, CG9302, CG9356, CG9393, CG9705, CG9727, CG9875, CG9920, CG9932, CG9948, CG9961, CheB42c, Chrac-14, CIA30, cib, cindr, Cirl, Cisd2, ck, Cks30A, Cks85A,
Clbn, Clic, CLIP-190, clu, CNBP, cno, Cog2, Cog7, coil, cos, Cox11, COX6B, COX7A, COX7CL, CR42875, CR43142, CR43158, CR44003, Crag, crb, CrebB, crok, CROT, Crtc, Csk,
CSN6, CstF50, CtBP, CtsL1, cv, cv-c, CysRS-m, Cyt-b5, dachs, Daxx, Ddx1, Deaf1, Det, Dg, dgt5, Dhc36C, Dhps, dikar, Dip-C, DIP-epsilon, Dis3, Dmtn, DnaJ-H, DNAlig1, dock,
Dolk, Dp, DPCoAC, Dpm2, dpr16, dpr19, Dpy-30L1, Dr, Drat, Drgx, drongo, Dscam1, dsh, dUTPase, dve, E2f2, E5, Eaf, Eato, eEF1beta, egl, eIF1A, eIF2Balpha, eIF2Bdelta, eIF2Bgamma,
eIF3k, eIF4G2, Eip75B, elm, EloB, Elp3, ema, emc, EMC1, EMC3, ems, en, Enoph, eRF1, esc, Etl1, Exo84, eyg, Fadd, Fak, Fatp1, fax, FBgn0004364, FBgn0010812, FBgn0015393,
FBgn0021818, FBgn0028974, FBgn0036999, FBgn0038639, FBgn0039450, FBgn0261353, FBgn0261381, FBgn0263039, FBgn0284250, FBXO11, Fibp, Fkbp14, flfl, fliI, flr, Fpps, fu, fy, GAPcenA, GatB, GatC, Gbeta76C, GC1, GCC185, Gen,
gig, gish, glec, GlnRS, GluProRS, Glut4EF, Gmer, Gmppa, Gpat4, gpp, Gr63a, Gr97a, Grasp65, Grip84, grn, GstE14, gukh, gwl, H, H15, Hat1, HBS1, Hcs, hd, HDAC4,
HemK2, HERC2, Herp, Hipk, HIPP1, His2A:CG33865, Hmbs, Hmgcl, Hml, Hmu, hng1, homer, Hr3, Hr38, Hr96, Hrs, Hs6st, Hsp68, Hsp83, HSPC300, HtrA2, htt, hyd, Hydr1, hzg,
Ice1, idc, IFT57, IKKbeta, Incenp, INPP5E, IntS6, inv, Invadolysin, Ipk1, Ir31a, Irbp, Irc, Irp-1B, Iru, IscU, Isha, ItgaPS5, Itgbn, janA, jar, Jasper, jing, Jon65Ai, jumu,
kat80, klar, Klp64D, Klp68D, Klp98A, kn, KP78a, KP78b, Kpc2, KrT95D, kud, l(2)k01209, l(2)k05819, l(2)k09848, l(2)k10201, l(3)07882, l(3)72Dn, l(3)87Df, Lam, lark, lbe, lbl, LBR, lectin-24Db, Lhr,
Lim1, Liprin-alpha, Liprin-beta, Lipt2, lmgB, lncRNA:CR32368, lncRNA:CR42549, lncRNA:CR42646, lncRNA:CR42719, lncRNA:CR43604, lncRNA:CR43686, lncRNA:CR43808, lncRNA:CR44209, lncRNA:CR44299, lncRNA:CR44536, lncRNA:CR44608, lncRNA:CR44759, lncRNA:CR44762, lncRNA:CR44763, lncRNA:CR44805, lncRNA:CR44826, lncRNA:CR44868, lncRNA:CR44933, lncRNA:CR44985, lncRNA:CR44991,
lncRNA:CR45212, lncRNA:CR45267, lncRNA:CR45297, lncRNA:CR45438, lncRNA:CR45444, lncRNA:CR45582, lncRNA:CR45650, lncRNA:CR46009, lncRNA:CR46075, lncRNA:CR46336, Lpt, lqfR, Lrch, LSm1, LSm7, Madm, maf-S, mago, mahj, MAN1, Map205, MBD-like, Mcr, MED20, MED25,
MED8, Mef2, Meltrin, MESR6, Mettl2, mib1, Mic26-27, Mical, mid, mim, mir-2497, mir-34, mir-3643, mir-4911, mir-4949, mirr, mkg-p, mld, mle, mod, Mon1, Mov10, Mpcp2, Mpp6, mri,
mrn, mRpL13, mRpL15, mRpL32, mRpL34, mRpL39, mRpL51, mRpS11, mRpS22, Mrtf, Msh6, msl-2, msps, Mt2, mt:CoI, mt:CoII, mt:Cyt-b, mt:lrRNA, mt:ND3, mt:ND4, mt:ND4L, mt:ND5, mt:ND6, mt:ori, mt:tRNA:Ala-TGC,
mt:tRNA:Arg-TCG, mt:tRNA:Gln-TTG, mt:tRNA:Glu-TTC, mt:tRNA:Gly-TCC, mt:tRNA:His-GTG, mt:tRNA:Leu-TAA, mt:tRNA:N, mt:tRNA:Pro-TGG, mt:tRNA:Ser-GCT, mt:tRNA:Ser-TGA, mt:tRNA:Thr-TGT, mt:tRNA:Trp-TCA, mt:tRNA:Tyr-GTA, mt:tRNA:Val-TAC, mTerf5, mtTFB2, mub, mura, mus101, mus304, Mvk, mxt, Myo31DF, Mys45A, N,
Naa80, nanos, NaPi-III, Naxe, nbs, NC2alpha, NC2beta, Ncoa6, Nct, ND-30, ND-42, ND-B14, ND-B17.2, ND-PDSW, Nedd4, Neos, nesd, neur, Nin, NK7.1, Nle, Nlg3, nmo, Nnp-1, Noc2,
Nopp140, Not11, NSD, Nt5a, nub, Nubp1, Nup160, Nurf-38, oaf, Oga, omd, opa, Optix, Oseg2, otp, pad, PAN3, Pbp95, PCNA2, Pde11, Pdhb, pdm3, Pect, Pex12, Pex16,
Pex19, Pex6, Pgant5, Pgant6, PGAP2, pgc, Pglym78, PGRP-LA, PGRP-LD, ph-d, Phae1, Phf5a, Pi4KIIIalpha, PICK1, PIG-A, PIG-F, PIG-M, pim, Pisd, pit, pix, Pka-C1, Pkc98E, pll, plx,
Pmi, pns, poe, PolA2, PolG2, Polr3D, Polr3H, pont, porin, PPO3, prage, PrBP, pre-mod(mdg4)-B, pre-mod(mdg4)-G, pre-mod(mdg4)-H, pre-mod(mdg4)-I, pre-mod(mdg4)-J, pre-mod(mdg4)-K, pre-mod(mdg4)-L, pre-mod(mdg4)-P, Prim1, Prosalpha7, Prosbeta4, Prp6, Prx6a,
Psi, Psn, PTP-ER, Ptpa, Ptpmeg, Ptx1, puf, pum, Pus7, QIL1, qkr54B, qkr58E-1, qkr58E-2, qkr58E-3, qless, qm, Rab14, Rab2, Rab23, Rab4, RabGGTb, RagA-B, RanBP3, RanGAP, RASSF8,
Ravus, Rbcn-3A, Rbsn-5, Rcd5, Reps, REPTOR-BP, retn, Rev1, RfC38, Rh5, rho-7, Rho1, RhoGAP15B, RhoGAP18B, RhoGEF4, RhoU, RIC-3, rig, Rint1, RIOK1, RIOK2, RNASEK, RNaseZ, Rnb, ro,
Rop, Ror, RpL19, RpL24-like, RpL34a, RpL35, RpL36A, RpL4, Rpn5, Rpn6, Rpn7, RpS15Aa, RpS20, RpS21, RpS25, RpS27, RpS8, Rpt3R, Rrp42, Rs1, rswl, rtet, Saf-B, Saf6, salm,
salr, Sans, Sap47, Sas-6, SC35, Scox, scramb2, sds22, Sec13, Sec16, Sec61alpha, SelR, Sema1a, Septin1, Septin2, Serinc, Set2, SF2, Sf3b6, sfl, Sfp24F, Sfxn2, Sgf29, sgl, sgll,
Shc, shot, shrb, simj, Sin1, Sin3A, sip2, Sirt2, Sirup, siz, Slbp, Slh, SMC1, SMC5, smg, Smg6, Smox, Sms, Smyd4-1, Snap24, Snap29, Snapin, sncRNA:430t, sncRNA:641, sncRNA:649,
sncRNA:CR43701, SNF4Agamma, Snoo, snoRNA:229, snoRNA:291, snoRNA:CG31191-a, snoRNA:Edc3-a, snoRNA:Me18S-A469, snoRNA:MeU6-C68, snoRNA:nop5-x16-a, snoRNA:Psi18S-176, snoRNA:Psi18S-996, snoRNA:Psi28S-2622, snoRNA:Psi28S-2996, Snr1, snRNA:7SKa, snRNP-U1-C, Snx27, solo, Son, Sox21b, Spag1, spas, spen, spirit,
Sply, Spn, spn-B, spn-E, Spn88Eb, Spt, Spt5, sr, sra, srp, Srp68, Srrm234, srw, ss, Sting, Stip1, stmA, su(Hw), su(sable), Su(var)3-3, Su(var)3-7, Su(z)12, Su(z)2, Sulf1, Svil,
svp, Sxl, Sym, T48, Taf1, Taf11, TAF1B, Taf4, Taf6, Taldo, Tap42, Task7, Tbc1d22, Tctp, tea, temp, Ten-a, Tes, tey, TfIIFalpha, TfIIS, tinc, Tm1, Tmem18, TMEM216,
tmod, Tmtc3, Tmx3, Tnpo, Tob, Torsin, TppII, Tpst, Tpt, trc, trem, Trf, trh, Trm7-32, tRNA:Ala-AGC-2-11, tRNA:Ala-AGC-2-2, tRNA:Ala-TGC-1-1, tRNA:Ala-TGC-2-1, tRNA:Arg-ACG-1-4, tRNA:Arg-TCT-1-1, tRNA:Asn-GTT-1-1, tRNA:Asn-GTT-1-2, tRNA:Asn-GTT-1-7, tRNA:Asn-GTT-1-8, tRNA:Asp-GTC-1-4,
tRNA:Asp-GTC-1-5, tRNA:Asp-GTC-2-1, tRNA:Gln-CTG-2-4, tRNA:Gln-CTG-3-1, tRNA:Gln-TTG-1-2, tRNA:Gln-TTG-1-3, tRNA:Glu-CTC-5-1Psi, tRNA:Gly-GCC-1-2, tRNA:Gly-TCC-1-2, tRNA:Ile-AAT-1-3, tRNA:Ile-AAT-1-4, tRNA:Ile-AAT-1-5, tRNA:Ile-AAT-1-6, tRNA:iMet-CAT-1-4, tRNA:iMet-CAT-1-5, tRNA:Leu-CAA-2-1, tRNA:Leu-CAA-2-3, tRNA:Lys-CTT-1-5, tRNA:Lys-CTT-2-1Psi, tRNA:Lys-TTT-2-1, tRNA:Met-CAT-1-1, tRNA:Pro-AGG-1-3, tRNA:Pro-AGG-1-4, tRNA:Pro-CGG-2-3, tRNA:Pro-TGG-1-1,
tRNA:Pro-TGG-1-2, tRNA:Ser-AGA-2-4, tRNA:Ser-GCT-1-1, tRNA:Ser-GCT-2-4, tRNA:Ser-GCT-2-5, tRNA:Ser-TGA-1-1, tRNA:Ser-TGA-2-1, tRNA:Tyr-GTA-1-6, tRNA:Tyr-GTA-1-7, tRNA:Tyr-GTA-1-8, tRNA:Val-CAC-1-1, Trpgamma, Trs23, trx, tsh, Ttc19, tty, tun, twf, twy, TyrRS, U4-U6-60K, Uba4, Ubc7, Ube3a,
Ube4B, Ubi-p63E, Ufd1, Ufl1, Ugt316A1, Uhg8, unc-4, unc-5, Unc-76, upd2, UQCR-6.4, Uvrag, Vang, vas, vg, Vha13, Vha26, Vha68-2, vimar, vir, Vps29, Vps36, Vps52, Vps53, Vrp1,
wake, Wbp2, wcy, wdb, Wdr62, Wee1, wfs1, wg, wmd, WRNexo, XNP, Xpc, yrt, ytr, Zaf1, Zasp66, Zip99C, ZnT77C, zpg
